GO term: negative regulation of osteoclast development
Species: Mus musculus
Database: Gene Ontology annotations
Description: Any process that stops, prevents or reduces the frequency, rate or extent of osteoclast development.
Identifier: GO:2001205
Synonyms: negative regulation of osteoclast cell development
Parent terms: is a negative regulation of osteoclast differentiation; is a regulation of osteoclast development
Regulates: negatively regulates osteoclast development
Aspect: biological process
Evidence codes: IDA direct assay; IEA electronic annotation; IMP mutant phenotype; ISO sequence orthology; ISS sequence or structural similarity

Genes annotated directly (5):
- Fbxw7 (F-box and WD-40 domain protein 7): involved in, IMP PMID:29149593; IEA; ISO
- Cldn18 (claudin 18): acts upstream of or within, IMP PMID:22437732; IDA PMID:22437732
- Tjp2 (tight junction protein 2): acts upstream of or within, IMP PMID:22437732
- Ltf (lactotransferrin): involved in, ISS
- Fbn1 (fibrillin 1): involved in, IDA PMID:24039232; IEA; ISO
